Organism: Mus musculus
Source: miEAA, GO Annotations indirect mature

microRNAs (1):
- mmu-miR-30a-5p

microRNA set: ceramide floppase activity (GO:0099038)
